resistance to chemicals: normal (nigericin)
Saccharomyces cerevisiae S288C, Saccharomyces Genome Database phenotype annotations

Parent terms: is a resistance to chemicals: normal

Genes whose perturbation gives this phenotype (2):
- ERG4 (delta(24(24(1)))-sterol reductase): null, classical genetics, stain specific with increased resistance in the S288C background, but normal levels of resistance in PMID:27711131
- ERG6 (sterol 24-C-methyltransferase): null, classical genetics, stain specific with increased resistance in the S288C background, but not in W303 PMID:27711131
